microRNA set: calcium activated phosphatidylserine scrambling (GO:0061589)
Species: Homo sapiens
Database: miEAA, GO Annotations indirect mature

microRNAs (12):
- hsa-let-7a-5p
- hsa-miR-10a-5p
- hsa-miR-124-3p
- hsa-miR-182-5p
- hsa-miR-192-5p
- hsa-miR-218-5p
- hsa-miR-3620-3p
- hsa-miR-3661
- hsa-miR-3908
- hsa-miR-500b-3p
- hsa-miR-615-3p
- hsa-miR-631
